AHRR (aryl hydrocarbon receptor repressor)
Homo sapiens, ChEA3 tissue library, hematopoietic

Content: genes co-expressed with the factor in samples of this tissue

Co-expressed genes (300):
CTD-2228K2.1, BARX1, PPP1R27, WNT10B, KRTAP19-10P, RP1-305G21.1, IGFL1P1, FTH1P9, GS1-466O4.2, CHST4, ASS1, RP1-305B16.3, SDC2, FIBCD1, CYP1B1, DLX5, DUSP5P1, NTSR1, AC009237.4, AC018892.8, RP13-210D15.8, WNT6, DLX1, CTD-3074O7.7, EPB41L3,
PLPPR3, RP11-308D16.1, SP9, ZIC2, UQCRFS1P2, NKD2, RRS1, EEF1A1P5, ONECUT2, FLRT1, HOXA13, RET, WBP1LP2, SHOX2, CTD-2193P3.1, KCNQ3, BOP1, HMX2, CYC1, OR1F1, LGR4, ANO2, VIT, RP11-108F13.2, RPP25,
PRELID2P1, RP11-201K10.3, LMNB2, PODXL2, PRR36, ELAVL1, TOMM40, CLUH, LMNB1, ASPNAT, C1QBP, CICP16, MT1H, EPOP, PRDM13, SLC4A11, EIF4G1, SCRIB, ANXA4, RP11-350O14.18, HMX3, CBX8, SLC7A1, IL4I1, PSAT1,
FCAMR, AP1S1, PGAM1, NACC1, CTD-2054N24.1, OCSTAMP, SEMA3G, COXFA4L3, KIAA0930, MEIS3P1, PTBP1, FASN, NEUROG3, SCD, KHSRP, CENPB, SLC16A3, PRKDC, SERPINB7, ADAT3, CFB, CCAR2, IDO1, MSC, NXF3,
PRELID1, MMP12, CLPTM1, SASH1, ABHD12, SLC39A14, DHX37, LRG1, MRPL12, EBI3, GAS6, SEC61A1, XPOT, GJA3, ALDH1L2, SLC7A2, MRC2, PRPF19, MCM4, VARS1, SLC7A11, INSIG1, CHTF8, ATAD3A, MYC,
PKM, HS6ST2, EIF4A1, ZNF444P1, SLC25A10, SLC52A2, EEF2, CD70, SURF4, CLTA, CXCL5, CCR7, SLC39A7, GJD3, SATB2, WDR5, GLO1, SLC45A4, LRRC59, ACTG1, IRX3, ICMT, CD274, KIRREL2, FAM20C,
YWHAG, TONSL, DHCR24, RANGAP1, MT1F, CCL22, OR6L2P, RECQL4, P4HB, NIPA2, LPCAT1, NCR3LG1, PSMD3, SSRP1, TSKS, MYBBP1A, IPO4, TRIM28, FUT7, RPTOR, MATK, GPR68, SREBF2, VCP, RASA3,
APOC2, RP11-350J20.9, XXBAC-BPG246D15.9, SDF4, EIF5A, IPO7, CRLF2, PREB, FSCB, TUBB, MRPL50P2, TRAF1, MTHFD1L, ELOVL3, PTGES3, DOT1L, RPL8, CDKN2C, PFN1, LAMP3, TBX20, KCNN2, FZD2, MGAT2, SLC29A2,
CCL19, SHMT2, CDRT15P2, ARHGAP20, ISOC2, SLC25A3, LSS, CEBPA, RP11-159J3.1, LRRC45, MCF2, HNRNPF, SQLE, TMEM250, MMP14, LRP5, TEX15, TTLL12, KPNB1, ABHD17AP6, EMILIN1, UBE2SP1, RP11-805F19.4, WNT7B, NPM3,
TGFBR3L, NIBAN2, SNX18P5, UPF1, HNRNPM, ATP13A1, ZBTB12, LRRC14, JPH2, CCL2, PPP6R1, HMGA1, CDKN1A, MYDGF, LINC03040, RPL13AP5, AC234582.2, PABPC1, CBR3, MLLT1, TNPO2, TXN, POR, MCM2, SRSF1,
RP11-665C16.9, ETV3L, BRIX1P1, PRAG1, ACTR2, PLEKHN1, RP11-54F2.1, BLTP2, SSBP4, SEPHS2, TMSB4XP4, WDR18, SNRPB, NOP14, DNAJC5, CHERP, CCDC85B, CTB-50L17.10, TYMS, HCN2, FKBP4, MT1M, RP11-221H10.1, PRMT1, RPS6KA1,
RRP7A, ATP2A2, CCT4, MTSS2, OGDH, TFAP2A, FABP5P7, ESRRA, HMGCR, TMEM102, MLF1, U2AF2, SLCO4A1, PSME3, BACE1, PHACTR3, NLN, FADD, AP3D1, DDX21, EIF3B, RASSF4, STIP1, TTYH3, SLC35B2
